Organism: Homo sapiens
Source: Enrichr library Jensen COMPARTMENTS
Set type: proteins located in a subcellular compartment
Resource: http://compartments.jensenlab.org/

Genes (16):
CHRNA1, CHRNA10, CHRNA2, CHRNA3, CHRNA4, CHRNA6, CHRNA7, CHRNA9, CHRNB1, CHRNB2, CHRNB3, CHRNB4, CHRND, CHRNE, CHRNG, STXBP5

Gene set: acetylcholine-gated channel complex
